Organism: Homo sapiens
Source: Harmonizome dataset DisGeNET Gene-Disease Associations
Set type: disease
Association: gene-disease associations curated from genetic association studies
Measurement: genetic association by data aggregation from genome-wide association and other genetic association studies

Genes (17):
- ACOT7 (acyl-CoA thioesterase 7)
- ACTBL2 (actin beta like 2)
- ACTG1 (actin gamma 1)
- ACTG2 (actin gamma 2, smooth muscle)
- CFH (complement factor H)
- FHL5 (four and a half LIM domains 5)
- IL17A (interleukin 17A)
- MBTPS1 (membrane bound transcription factor peptidase, site 1)
- PGLYRP4 (peptidoglycan recognition protein 4)
- PIK3CG (phosphatidylinositol-4,5-bisphosphate 3-kinase catalytic subunit gamma)
- POTEM (POTE ankyrin domain family member M)
- SERPINA3 (serpin family A member 3)
- SLC26A4 (solute carrier family 26 member 4)
- TLR2 (toll like receptor 2)
- TLR4 (toll like receptor 4)
- UMOD (uromodulin)
- VDR (vitamin D receptor)

Gene set: Pertussis
A commensal bacterial infectious disease that results_in inflammation located_in respiratory tract, has_material_basis_in Bordetella pertussis, or has_material_basis_in Bordetella parapertussis, which produce toxins that paralyze the cilia of the respiratory epithelial cells. The infection is characterized by a prolonged, high-pitched, deeply indrawn breath (whoop). (Human Disease Ontology, DOID_1116)
Link: https://www.disgenet.org/browser/0/1/0/C0043167
